H3C4 (Homo sapiens): relations recorded in curated interaction databases (part 1 of 2)

H3C4 interacts with A2M (IntAct) [PMID 32814053]; ACE2 (BioGRID) [PMID 36057605]; ACIN1 (BioGRID) [PMID 26527279]; ACO2 (BioGRID) [PMID 27684187]; ACTBL2 (IntAct/BioGRID) [PMID 29568061]; ACTG1 (BioGRID) [PMID 26527279]; ACTL6A (BioGRID) [PMID 26527279, 36089195]; ACTR5 (IntAct) [PMID 29643506]; ADNP (IntAct/BioGRID) [PMID 29568061, 34079125, 36089195]; ADNP2 (BioGRID) [PMID 36089195]; ADSS2 (BioGRID) [PMID 27684187]; AFF4 (IntAct/BioGRID) [PMID 29568061, 36089195]; AHCTF1 (BioGRID) [PMID 34079125, 36089195]; AHSG (IntAct/BioGRID) [PMID 29568061]; AIMP2 (IntAct) [PMID 27107014]; AIRE (IntAct/BioGRID) [PMID 18292755]; AKAP5 (IntAct/BioGRID) [PMID 26496610]; AKT2 (BioGRID) [PMID 22158034]; ANAPC1 (IntAct/BioGRID) [PMID 29568061]; ANAPC11 (BioGRID) [PMID 32076268]; ANAPC16 (IntAct/BioGRID) [PMID 29568061]; ANAPC5 (IntAct/BioGRID) [PMID 29568061]; ANAPC7 (BioGRID) [PMID 36089195]; ANK3 (BioGRID) [PMID 34079125]; ANKRD42 (IntAct/BioGRID) [PMID 29568061].
H3C4 interacts with ANLN (BioGRID) [PMID 36089195]; ANP32A (BioGRID) [PMID 15100215, 15136563]; ANP32B (IntAct/BioGRID) [PMID 18039846, 29568061]; ANP32E (IntAct/BioGRID) [PMID 24463511, 29568061]; AP2B1 (BioGRID) [PMID 34079125]; APEX1 (BioGRID) [PMID 36089195]; API5 (IntAct/BioGRID) [PMID 29568061]; APLF (BioGRID) [PMID 33961781]; AQR (IntAct/BioGRID) [PMID 29568061]; ARHGAP11A (IntAct/BioGRID) [PMID 25281560, 36089195]; ARID2 (IntAct/BioGRID) [PMID 26527279, 29568061, 36089195]; ARID3A (IntAct/BioGRID) [PMID 29568061, 36089195]; ARID3B (BioGRID) [PMID 36089195]; ARID4A (BioGRID) [PMID 36089195]; ARID4B (IntAct/BioGRID) [PMID 29568061]; ASF1A (BIND/IntAct/DIP/BioGRID/HPRD) [PMID 10759893, 14718166, 15664198, 18971269, 19410544, 19498464 and 13 more]; ASF1B (BIND/IntAct/DIP/BioGRID/HPRD) [PMID 12842904, 14718166, 15664198, 17353931, 19410544, 19498464 and 12 more]; ASH1L (BioGRID) [PMID 17923682, 21239497]; ASH2L (BioGRID) [PMID 16713563]; ASXL2 (BioGRID) [PMID 11742995, 27775714]; ATAD2 (IntAct/BioGRID) [PMID 25281560, 34079125, 36089195]; ATAD2B (BioGRID) [PMID 36089195]; ATAD5 (IntAct/BioGRID) [PMID 25281560, 29568061, 34079125, 36089195]; ATM (BioGRID) [PMID 20081839]; ATP5MG (BioGRID) [PMID 36089195].
H3C4 interacts with ATRX (IntAct/BioGRID) [PMID 21421568, 29568061, 33961781, 34079125, 36089195]; ATXN1 (IntAct/BioGRID) [PMID 23275563]; ATXN3 (IntAct) [PMID 32814053]; ATXN7 (IntAct) [PMID 15115762]; AURKA (BioGRID) [PMID 20596670]; AURKB (BioGRID/HPRD) [PMID 10949293, 11756469, 18477699, 21397507, 24571573, 34079125 and 1 more]; AURKC (BioGRID) [PMID 15316025]; BANF1 (IntAct/BioGRID) [PMID 16203725, 16622419, 25281560]; BAP1 (BioGRID) [PMID 36089195]; BARD1 (IntAct/BioGRID) [PMID 25281560, 25634209, 36089195]; BAZ1A (BioGRID) [PMID 25533843, 34079125, 36089195]; BAZ1B (IntAct/BioGRID) [PMID 23319141, 29568061, 34079125, 36089195]; BAZ2A (BioGRID) [PMID 34079125, 36089195]; BAZ2B (BioGRID) [PMID 36089195]; BBX (IntAct/BioGRID) [PMID 29568061, 36089195]; BCAP31 (BioGRID) [PMID 34079125]; BCAS3 (BioGRID) [PMID 17505058]; BCAS4 (BioGRID) [PMID 17505058]; BCCIP (IntAct/BioGRID) [PMID 29568061, 36089195]; BCLAF1 (BioGRID) [PMID 26527279]; BCORL1 (BioGRID) [PMID 36089195]; BIRC5 (BioGRID) [PMID 36089195]; BLM (IntAct/BioGRID) [PMID 29568061, 34079125, 36089195]; BMI1 (BioGRID) [PMID 26468281, 36089195]; BMS1 (BioGRID) [PMID 26527279].
H3C4 interacts with BOD1L1 (BioGRID) [PMID 36089195]; BOLA2 (BioGRID) [PMID 26527279]; BOLA2B (BioGRID) [PMID 26527279]; BOP1 (BioGRID) [PMID 36089195]; BORCS6 (BioGRID) [PMID 34079125]; BPTF (IntAct/BioGRID) [PMID 16728976, 29568061, 34079125, 36089195]; BRCA1 (BioGRID) [PMID 36089195]; BRD1 (IntAct/BioGRID) [PMID 25281560, 27142060, 36089195]; BRD2 (IntAct/BioGRID) [PMID 21179020, 25281560, 29568061, 34079125, 36089195]; BRD3 (IntAct/BioGRID) [PMID 25281560, 34079125, 36089195]; BRD4 (IntAct/BioGRID) [PMID 19766566, 29568061, 30554943, 32416067, 36089195]; BRD7 (IntAct/BioGRID) [PMID 12489984, 26527279, 29568061, 36089195]; BRD8 (IntAct) [PMID 24463511]; BRD9 (BioGRID) [PMID 36089195]; BRIP1 (BioGRID) [PMID 27399284, 36089195]; BRIX1 (IntAct/BioGRID) [PMID 29568061]; BRMS1L (IntAct/BioGRID) [PMID 29568061]; BRPF1 (BioGRID) [PMID 20400950, 36089195]; BTF3 (BioGRID) [PMID 33644029]; BUB3 (BioGRID) [PMID 26527279]; BUD31 (IntAct/BioGRID) [PMID 29568061, 36089195]; C17orf49 (IntAct/BioGRID) [PMID 29568061]; C1QBP (IntAct/BioGRID) [PMID 29568061, 33961781]; C1orf174 (IntAct/BioGRID) [PMID 29568061]; C5orf24 (BioGRID) [PMID 36089195].
H3C4 interacts with C7orf50 (IntAct/BioGRID) [PMID 29568061, 36089195]; C9orf78 (IntAct/BioGRID) [PMID 29568061, 36089195]; CABIN1 (IntAct/BioGRID) [PMID 24981860, 25281560, 33961781]; CACTIN (IntAct/BioGRID) [PMID 29568061, 36089195]; CALR (BioGRID) [PMID 36089195]; CAMK2A (IntAct/BioGRID) [PMID 31980649]; CAMSAP3 (BioGRID) [PMID 26527279]; CARM1 (BioGRID) [PMID 12498683, 15471871, 17043108, 22451921, 28844863]; CBX1 (IntAct/BioGRID/HPRD) [PMID 11242053, 11882902, 15100215, 15136563, 15960974, 16415788 and 5 more]; CBX2 (IntAct/DIP/BioGRID) [PMID 18927235, 25281560, 34079125, 36089195]; CBX3 (IntAct/BioGRID) [PMID 15136563, 16415788, 20011120, 20871592, 24576085, 24981860 and 4 more]; CBX4 (IntAct/DIP/BioGRID) [PMID 18927235, 36089195]; CBX5 (IntAct/BioGRID) [PMID 16415788, 16622419, 16687578, 19498464, 19783980, 20011120 and 10 more]; CBX6 (IntAct/DIP/BioGRID) [PMID 18927235]; CBX7 (IntAct/DIP/BioGRID) [PMID 16537902, 18927235]; CBX8 (IntAct/DIP/BioGRID) [PMID 18927235, 36089195]; CCAR1 (BioGRID) [PMID 26527279]; CCDC6 (BioGRID) [PMID 26496610]; CCDC71L (BioGRID) [PMID 36089195]; CCDC86 (BioGRID) [PMID 26527279, 36089195]; CCDC92 (IntAct) [PMID 27107014]; CCNF (BioGRID) [PMID 33729478]; CCNL1 (BioGRID) [PMID 36089195]; CD81 (BioGRID) [PMID 23463506]; CDAN1 (IntAct/BioGRID) [PMID 22407294, 24981860, 25281560].
H3C4 interacts with CDC16 (IntAct/BioGRID) [PMID 29568061]; CDC20 (BioGRID) [PMID 36520528]; CDC23 (IntAct/BioGRID) [PMID 29568061]; CDC27 (IntAct/BioGRID) [PMID 29568061, 36089195]; CDC45 (BioGRID) [PMID 20818375]; CDC73 (BioGRID) [PMID 22451921]; CDCA2 (IntAct/BioGRID) [PMID 25281560, 34079125, 36089195]; CDCA5 (IntAct/BioGRID) [PMID 25281560, 34079125]; CDCA8 (IntAct/BioGRID) [PMID 25281560, 34079125, 36089195]; CDH1 (BioGRID) [PMID 25468996, 29466696]; CDIN1 (IntAct/BioGRID) [PMID 25281560]; CDK8 (IntAct) [PMID 26496610]; CDK9 (BioGRID) [PMID 26209609]; CDYL (IntAct/BioGRID) [PMID 16415788, 19808672, 33097091, 34079125, 36089195]; CDYL2 (BioGRID) [PMID 33097091]; CENPA (BioGRID/HPRD) [PMID 15282608, 16622419]; CENPC (BioGRID) [PMID 34079125, 36089195]; CENPM (BioGRID) [PMID 25775162]; CENPT (BioGRID) [PMID 25775162]; CENPV (BioGRID) [PMID 36089195]; CENPW (BioGRID) [PMID 25775162]; CEP170P1 (IntAct) [PMID 26496610]; CETN2 (BioGRID) [PMID 33961781]; CFDP1 (IntAct/BioGRID) [PMID 29568061]; CHAF1A (BIND/IntAct/DIP/BioGRID/HPRD) [PMID 14718166, 15327775, 15664198, 16622419, 17081972, 19410544 and 16 more].
H3C4 interacts with CHAF1B (BIND/IntAct/DIP/BioGRID/HPRD) [PMID 14718166, 15664198, 16622419, 17081972, 19410544, 19410545 and 16 more]; CHAMP1 (IntAct/BioGRID) [PMID 29568061, 36089195]; CHD1 (BioGRID) [PMID 16372014, 34079125, 36089195]; CHD1L (BioGRID) [PMID 36089195]; CHD3 (IntAct/BioGRID) [PMID 11850410, 16728976, 25533843, 29020631, 29568061, 34079125 and 1 more]; CHD4 (BioGRID) [PMID 21278251, 24576085, 26527279, 31970415, 32251276, 32744500 and 1 more]; CHD5 (BioGRID) [PMID 36089195]; CHD6 (BioGRID) [PMID 36089195]; CHD7 (BioGRID) [PMID 34079125, 36089195]; CHD8 (IntAct/BioGRID) [PMID 29568061, 34079125, 36089195]; CHEK1 (BioGRID) [PMID 29760279]; CHERP (BioGRID) [PMID 26527279]; CHTOP (IntAct/BioGRID) [PMID 29568061]; CHUK (BioGRID) [PMID 35918322]; CIC (BioGRID) [PMID 36089195]; CIZ1 (BioGRID) [PMID 36089195]; CKAP4 (BioGRID) [PMID 26527279, 34079125]; CLPX (IntAct/BioGRID) [PMID 29568061]; CLTCL1 (BioGRID) [PMID 33961781]; CMAS (IntAct/BioGRID) [PMID 25281560, 29568061, 36089195]; CNBP (BioGRID) [PMID 26527279]; CNOT7 (IntAct) [PMID 24209620]; COPRS (IntAct/BioGRID) [PMID 18404153, 26527279]; COPS2 (BioGRID) [PMID 17339334]; CPVL (IntAct/BioGRID) [PMID 25281560].
H3C4 interacts with CREB1 (BioGRID) [PMID 12933667, 19279000]; CREBBP (BioGRID) [PMID 10097092, 11585930, 12566391, 12665567, 14720327, 15005629 and 7 more]; CRTC2 (BioGRID) [PMID 19279000]; CSN2 (BioGRID) [PMID 36089195]; CSNK2A1 (BioGRID) [PMID 36089195]; CSNK2A2 (BioGRID) [PMID 36089195]; CSNK2B (BioGRID) [PMID 36089195]; CSTB (BioGRID) [PMID 20075068, 26527279]; CSTF3 (IntAct/BioGRID) [PMID 29568061]; CTBP1 (IntAct) [PMID 31041561]; CTCF (IntAct/BioGRID) [PMID 29568061]; CTCFL (BioGRID) [PMID 17048991]; CTDSPL2 (BioGRID) [PMID 36089195]; CTNNB1 (BioGRID) [PMID 27684187]; CTNNBL1 (IntAct/BioGRID) [PMID 29568061]; CTR9 (BioGRID) [PMID 22451921]; CTSD (IntAct) [PMID 32814053]; CUL4A (BioGRID) [PMID 17041588]; CUL4B (BioGRID) [PMID 28225217]; CUX1 (IntAct/BioGRID) [PMID 29568061, 34079125, 36089195]; CWC15 (BioGRID) [PMID 26527279]; CWC27 (BioGRID) [PMID 36089195]; CWF19L1 (IntAct/BioGRID) [PMID 29568061]; CYP1B1 (BioGRID) [PMID 26944194]; DAP3 (BioGRID) [PMID 36089195].
H3C4 interacts with DAW1 (BioGRID) [PMID 24981860]; DAXX (IntAct/DIP/BioGRID) [PMID 23142979, 25275136, 28514442, 33961781]; DBN1 (BioGRID) [PMID 26527279]; DCAF1 (BioGRID) [PMID 22184063]; DCPS (BioGRID) [PMID 29478914]; DCUN1D5 (BioGRID) [PMID 36089195]; DDB1 (IntAct/BioGRID) [PMID 17041588, 31142837, 36089195]; DDB2 (IntAct/BioGRID) [PMID 28035050, 31142837]; DDX10 (IntAct/BioGRID) [PMID 29568061]; DDX18 (IntAct/BioGRID) [PMID 29568061]; DDX21 (BioGRID) [PMID 26527279]; DDX24 (IntAct/BioGRID) [PMID 29568061, 36089195]; DDX27 (IntAct/BioGRID) [PMID 29568061]; DDX31 (IntAct/BioGRID) [PMID 29568061, 36089195]; DDX52 (IntAct/BioGRID) [PMID 29568061]; DDX54 (IntAct/BioGRID) [PMID 29568061, 36089195]; DDX55 (BioGRID) [PMID 36089195]; DEK (IntAct/BioGRID) [PMID 12140263, 16696975, 29568061, 36089195]; DENND6A (BioGRID) [PMID 34079125]; DHCR7 (BioGRID) [PMID 36089195]; DHFR2 (BioGRID) [PMID 34079125]; DHX35 (IntAct/BioGRID) [PMID 29568061]; DHX37 (IntAct/BioGRID) [PMID 29568061, 36089195]; DHX38 (IntAct/BioGRID) [PMID 29568061]; DHX8 (BioGRID) [PMID 36089195].
H3C4 interacts with DIDO1 (IntAct/BioGRID) [PMID 29568061, 34581668, 36089195]; DLGAP5 (BioGRID) [PMID 36089195]; DMAP1 (IntAct/BioGRID) [PMID 24463511, 29568061, 36089195]; DNAJC11 (IntAct) [PMID 26496610]; DNAJC17 (IntAct/BioGRID) [PMID 29568061]; DNAJC8 (IntAct/BioGRID) [PMID 29568061]; DNAJC9 (IntAct/BioGRID) [PMID 19410544, 25281560, 26527279, 29568061, 32296183, 33957083 and 1 more]; DNM2 (IntAct) [PMID 32814053]; DNMT1 (IntAct/BioGRID) [PMID 26527279, 29568061, 32144273, 32884836, 34079125, 36089195]; DNMT3A (IntAct/BioGRID) [PMID 19834512, 20223770, 25281560, 26912663, 34079125, 36089195]; DNMT3B (BioGRID) [PMID 26912663]; DNTTIP1 (IntAct/BioGRID) [PMID 25281560, 36089195]; DNTTIP2 (BioGRID) [PMID 34079125, 36089195]; DPF2 (BioGRID) [PMID 27775714, 28533407, 29429572]; DPF3 (IntAct/BioGRID) [PMID 27402533]; DPP4 (BioGRID) [PMID 34709727]; DPY30 (BioGRID) [PMID 36089195]; DSP (BioGRID) [PMID 26527279]; DTX2 (BioGRID) [PMID 32937373]; DYNC1H1 (IntAct/BioGRID) [PMID 29568061]; DYRK1A (BioGRID) [PMID 10644696]; E2F7 (BioGRID) [PMID 26527279]; EBNA1BP2 (IntAct/BioGRID) [PMID 29568061, 34079125, 36089195]; EDF1 (IntAct/BioGRID) [PMID 25281560, 29568061]; EED (BioGRID) [PMID 17210640, 34079125, 36089195].
H3C4 interacts with EEF1A1 (BioGRID) [PMID 26527279]; EGFR (IntAct) [PMID 12577067]; EGLN1 (BioGRID) [PMID 19624289]; EHMT1 (IntAct/BioGRID) [PMID 20084102, 20118233, 29568061, 30102379, 33961781, 34079125 and 1 more]; EHMT2 (IntAct/BioGRID) [PMID 16185068, 20118233, 25420628, 29568061, 33961781, 34079125 and 1 more]; EID1 (BioGRID) [PMID 11964378]; EIF4B (BioGRID) [PMID 26527279]; EIF4G1 (BioGRID) [PMID 24248602]; ELF2 (IntAct/BioGRID) [PMID 25281560, 29568061, 36089195]; ELK4 (IntAct/BioGRID) [PMID 31980649]; ELOA (IntAct/BioGRID) [PMID 29568061, 36089195]; EMD (IntAct/BioGRID) [PMID 29568061]; EMG1 (IntAct/BioGRID) [PMID 29568061, 36089195]; EP300 (BioGRID) [PMID 8945521, 10545121, 11689448, 11691934, 11830591, 11884585 and 35 more]; EP400 (IntAct) [PMID 24463511]; EPC1 (IntAct) [PMID 24463511]; EPC2 (IntAct) [PMID 24463511]; ERCC6 (BioGRID) [PMID 11003660]; ERH (BioGRID) [PMID 26527279]; ESCO1 (BioGRID) [PMID 20331966]; ESCO2 (BioGRID) [PMID 30779731]; ESR1 (IntAct/BioGRID) [PMID 23403292, 31527615]; ESR2 (BioGRID) [PMID 29509190]; ESS2 (BioGRID) [PMID 36089195]; ETV6 (BioGRID) [PMID 31941781].
H3C4 interacts with EXOSC10 (IntAct/BioGRID) [PMID 29568061]; EXOSC2 (IntAct/BioGRID) [PMID 29568061, 36089195]; EXOSC9 (IntAct/BioGRID) [PMID 29568061]; EYA3 (BioGRID) [PMID 36089195]; EZH2 (BioGRID) [PMID 16224021, 16431907, 33479123, 34079125, 35013218, 36089195 and 1 more]; EZHIP (IntAct/BioGRID) [PMID 29568061]; FAM169A (BioGRID) [PMID 36089195]; FAM50A (IntAct/BioGRID) [PMID 29568061, 36089195]; FAN1 (IntAct) [PMID 26496610]; FANCD2 (BioGRID) [PMID 22828868, 29760279]; FANCI (BioGRID) [PMID 36089195]; FBLIM1 (IntAct/BioGRID) [PMID 25416956, 28514442, 33961781]; FBLN1 (IntAct/BioGRID) [PMID 29568061]; FBXO38 (BioGRID) [PMID 36089195]; FBXO44 (BioGRID) [PMID 33357448]; FEN1 (IntAct/BioGRID) [PMID 29568061, 36089195]; FGF14 (IntAct) [PMID 25416956]; FLI1 (BioGRID) [PMID 36089195]; FLNA (BioGRID) [PMID 26527279]; FLOT1 (IntAct/BioGRID) [PMID 25281560]; FLYWCH1 (BioGRID) [PMID 36089195]; FLYWCH2 (IntAct/BioGRID) [PMID 25281560]; FOLH1B (BioGRID) [PMID 34079125]; FOXA1 (BioGRID) [PMID 27926873]; FOXC1 (BioGRID) [PMID 36089195].
H3C4 interacts with FOXJ3 (BioGRID) [PMID 36089195]; FOXK2 (BioGRID) [PMID 36089195]; FOXP1 (BioGRID) [PMID 31941781]; FRG1 (IntAct/BioGRID) [PMID 29568061, 36089195]; FSBP (BioGRID) [PMID 36089195]; FSIP2 (BioGRID) [PMID 36089195]; FTSJ3 (IntAct/BioGRID) [PMID 29568061]; GABPA (BioGRID) [PMID 36089195]; GADD45GIP1 (BioGRID) [PMID 26527279]; GATA4 (BioGRID) [PMID 36089195]; GATAD1 (BioGRID) [PMID 36089195]; GATAD2A (IntAct/BioGRID) [PMID 16415179, 26527279, 29568061, 34079125, 36089195]; GATAD2B (IntAct/BioGRID) [PMID 16415179, 26527279, 29568061, 33961781, 36089195]; GCG (BioGRID) [PMID 30713523]; GINS3 (BioGRID) [PMID 33961781]; GLYR1 (IntAct/BioGRID) [PMID 26527279, 26912663, 29568061, 34079125, 36089195]; GNB2 (BioGRID) [PMID 33961781]; GNB4 (IntAct/BioGRID) [PMID 25281560]; GNL2 (IntAct/BioGRID) [PMID 29568061, 36089195]; GNL3 (IntAct/BioGRID) [PMID 29568061]; GNL3L (BioGRID) [PMID 36089195]; GPATCH4 (BioGRID) [PMID 34079125, 36089195]; GPKOW (BioGRID) [PMID 36089195]; GPX4 (BioGRID) [PMID 36089195]; GRB2 (IntAct/BioGRID) [PMID 12577067].
H3C4 interacts with GRIP1 (BioGRID) [PMID 15471871]; GRN (IntAct) [PMID 32814053]; GRPEL1 (IntAct/BioGRID) [PMID 29568061]; GRWD1 (BioGRID) [PMID 34933446]; GSK3B (IntAct/BioGRID) [PMID 30824926]; GSN (IntAct) [PMID 21179020]; GSTO1 (BioGRID) [PMID 19567704]; GTF2E1 (IntAct/BioGRID) [PMID 29568061, 36089195]; GTF2E2 (IntAct/BioGRID) [PMID 29568061]; GTF2F1 (IntAct/BioGRID) [PMID 29568061]; GTF2F2 (IntAct/BioGRID) [PMID 29568061, 36089195]; GTF2I (BioGRID) [PMID 26527279, 36089195]; GTF3C1 (IntAct/BioGRID) [PMID 29568061, 34079125, 36089195]; GTF3C2 (IntAct/BioGRID) [PMID 29568061, 33961781, 36089195]; GTF3C3 (IntAct/BioGRID) [PMID 29568061, 36089195]; GTF3C4 (IntAct/BioGRID) [PMID 29568061, 36089195]; GTF3C5 (IntAct/BioGRID) [PMID 29568061, 36089195]; GTPBP4 (IntAct/BioGRID) [PMID 29568061, 36089195]; H1-0 (IntAct/BioGRID) [PMID 29568061, 34079125]; H1-1 (IntAct/BioGRID) [PMID 16622419, 29568061, 29764937]; H1-10 (IntAct/BioGRID) [PMID 29568061]; H1-2 (BioGRID) [PMID 23319141, 26527279]; H1-4 (BioGRID) [PMID 23319141]; H1-5 (BioGRID) [PMID 23319141]; H1-6 (BioGRID) [PMID 33961781].
H3C4 interacts with H2AC1 (IntAct/BioGRID) [PMID 26527279, 27992841]; H2AC11 (IntAct/BioGRID) [PMID 23319141, 24463511, 24981860, 28514442, 33961781]; H2AC13 (IntAct/BioGRID) [PMID 23319141, 24463511, 24981860, 28514442, 33961781]; H2AC15 (IntAct/BioGRID) [PMID 23319141, 24463511, 24981860, 28514442, 33961781]; H2AC16 (IntAct/BioGRID) [PMID 23319141, 24463511, 24981860, 28514442, 33961781]; H2AC17 (IntAct/BioGRID) [PMID 23319141, 24463511, 24981860, 28514442, 33961781]; H2AC18 (IntAct/BioGRID) [PMID 25281560, 31759698]; H2AC19 (IntAct/BioGRID) [PMID 25281560, 31759698]; H2AC20 (BioGRID) [PMID 8598932, 16622419, 22467210, 24981860, 26527279]; H2AC21 (IntAct/BioGRID) [PMID 28514442, 33961781]; H2AC4 (IntAct/DIP/BioGRID) [PMID 20080577, 20498094, 21743476, 23415232, 27248496, 29643506 and 2 more]; H2AC7 (IntAct) [PMID 27992841]; H2AC8 (IntAct/DIP/BioGRID) [PMID 20080577, 20498094, 21743476, 23415232, 27248496, 29643506 and 2 more]; H2AX (BioGRID) [PMID 16622419, 20224553, 20587414, 23319141, 26095369, 29229926 and 1 more]; H2AZ1 (BIND/IntAct/BioGRID) [PMID 11101893, 16622419, 23415232, 24463511, 33961781, 34079125]; H2BC1 (IntAct) [PMID 27992841]; H2BC10 (IntAct) [PMID 15115762, 24463511, 27992841]; H2BC11 (IntAct/DIP/BioGRID) [PMID 20498094, 21743476, 29643506, 31142837, 33961781]; H2BC12 (IntAct) [PMID 31759698]; H2BC18 (BioGRID) [PMID 34079125]; H2BC21 (BioGRID) [PMID 26527279, 34786730]; H2BC26 (BioGRID) [PMID 16622419]; H2BC3 (BioGRID) [PMID 20080577, 25533843, 27248496, 35938192]; H2BC4 (IntAct) [PMID 15115762, 24463511, 27992841]; H2BC6 (IntAct) [PMID 15115762, 24463511, 27992841].
H3C4 interacts with H2BC7 (IntAct) [PMID 15115762, 24463511, 27992841]; H2BC8 (IntAct) [PMID 15115762, 24463511, 27992841]; H3-3A (BioGRID) [PMID 29568061]; H3-3B (BioGRID) [PMID 29568061]; H3-7 (IntAct/BioGRID) [PMID 28514442, 33961781]; H3C13 (BioGRID) [PMID 24981860]; H3C14 (BioGRID) [PMID 24981860]; H3C15 (BioGRID) [PMID 24981860]; H4C1 (IntAct/DIP/BioGRID) [PMID 8598932, 12079350, 14578449, 14718166, 16622419, 18571423 and 25 more]; H4C11 (IntAct/DIP/BioGRID) [PMID 8598932, 12079350, 14578449, 14718166, 16622419, 18571423 and 25 more]; H4C12 (IntAct/DIP/BioGRID) [PMID 8598932, 12079350, 14578449, 14718166, 16622419, 18571423 and 25 more]; H4C13 (IntAct/DIP/BioGRID) [PMID 8598932, 12079350, 14578449, 14718166, 16622419, 18571423 and 25 more]; H4C14 (IntAct/DIP/BioGRID) [PMID 8598932, 12079350, 14578449, 14718166, 16622419, 18571423 and 25 more]; H4C15 (IntAct/DIP/BioGRID) [PMID 8598932, 12079350, 14578449, 14718166, 16622419, 18571423 and 25 more]; H4C16 (IntAct/DIP/BioGRID) [PMID 8598932, 12079350, 14578449, 14718166, 16622419, 18571423 and 25 more]; H4C2 (IntAct/DIP/BioGRID) [PMID 8598932, 12079350, 14578449, 14718166, 16622419, 18571423 and 25 more]; H4C3 (IntAct/DIP/BioGRID) [PMID 8598932, 12079350, 14578449, 14718166, 16622419, 18571423 and 25 more]; H4C4 (IntAct/DIP/BioGRID) [PMID 8598932, 12079350, 14578449, 14718166, 16622419, 18571423 and 25 more]; H4C5 (IntAct/DIP/BioGRID) [PMID 8598932, 12079350, 14578449, 14718166, 16622419, 18571423 and 25 more]; H4C6 (IntAct/DIP/BioGRID) [PMID 8598932, 12079350, 14578449, 14718166, 16622419, 18571423 and 25 more]; H4C8 (IntAct/DIP/BioGRID) [PMID 8598932, 12079350, 14578449, 14718166, 16622419, 18571423 and 25 more]; H4C9 (IntAct/DIP/BioGRID) [PMID 8598932, 12079350, 14578449, 14718166, 16622419, 18571423 and 25 more]; HADHA (IntAct/BioGRID) [PMID 29568061]; HASPIN (IntAct/BioGRID) [PMID 19918049, 21397507]; HAT1 (IntAct/DIP/BioGRID) [PMID 14718166, 19410544, 19498464, 20080577, 20504901, 24981860 and 7 more].
H3C4 interacts with HDAC1 (IntAct/BioGRID) [PMID 11850410, 24722339, 26496610, 26527279, 31874856, 36089195]; HDAC11 (IntAct/BioGRID) [PMID 23752268]; HDAC2 (BioGRID) [PMID 11850410, 12626569, 24722339, 36089195]; HDAC3 (BioGRID) [PMID 24722339]; HDAC5 (BioGRID) [PMID 24722339]; HDAC6 (BioGRID) [PMID 24722339, 35676659]; HDAC8 (BioGRID) [PMID 10926844]; HDGF (IntAct/BioGRID) [PMID 21907836, 25281560, 29568061, 36089195]; HDGFL2 (IntAct/BioGRID) [PMID 26721387, 29568061, 36089195]; HDGFL3 (BioGRID) [PMID 26912663]; HELLS (IntAct/BioGRID) [PMID 29568061, 34079125, 36089195]; HIRA (IntAct/BioGRID) [PMID 24981860, 25281560, 29568061, 33961781, 34079125, 36089195]; HIVEP1 (BioGRID) [PMID 36089195]; HLTF (BioGRID) [PMID 36089195]; HMCES (BioGRID) [PMID 33961781]; HMG20A (BioGRID) [PMID 33961781, 36089195]; HMGA1 (IntAct/BioGRID) [PMID 29568061, 34079125]; HMGA2 (IntAct/BioGRID) [PMID 25281560, 34079125]; HMGB1 (IntAct/BioGRID) [PMID 29568061, 29721183]; HMGB2 (IntAct/BioGRID) [PMID 29568061]; HMGB3 (IntAct/BioGRID) [PMID 25281560, 29568061, 36089195]; HMGN1 (BioGRID) [PMID 24981860]; HMGN2 (IntAct/BioGRID) [PMID 24981860, 29568061]; HMGN4 (IntAct/BioGRID) [PMID 25281560]; HMGXB4 (IntAct/BioGRID) [PMID 29568061, 36089195].
H3C4 interacts with HNF1B (BioGRID) [PMID 11242053]; HNRNPA1 (BioGRID) [PMID 26912663]; HNRNPA3 (IntAct/BioGRID) [PMID 29568061]; HNRNPAB (BioGRID) [PMID 26912663]; HNRNPK (BioGRID) [PMID 26527279]; HNRNPL (BioGRID) [PMID 26527279]; HOXA10 (BioGRID) [PMID 36089195]; HOXB9 (BioGRID) [PMID 36089195]; HOXD13 (BioGRID) [PMID 36089195]; HP1BP3 (IntAct/BioGRID) [PMID 29568061, 34079125, 36089195]; HPF1 (BioGRID) [PMID 28190768]; HSF1 (BioGRID) [PMID 35906200]; HSPA4 (BioGRID) [PMID 26527279]; HSPA5 (BioGRID) [PMID 26527279]; HSPA8 (BioGRID) [PMID 25330109]; HSPD1 (BioGRID) [PMID 26527279]; HTT (IntAct/BioGRID) [PMID 23275563, 32814053]; ICAM1 (BioGRID) [PMID 23463506]; IGSF8 (BioGRID) [PMID 23463506]; IK (IntAct/BioGRID) [PMID 29568061]; ILF3 (BioGRID) [PMID 26527279]; IMPDH2 (BioGRID) [PMID 34079125]; INCENP (IntAct/BioGRID) [PMID 25281560, 34079125, 36089195]; ING4 (IntAct/BioGRID) [PMID 17157298, 20053357, 20705953, 31754246, 32033221]; INO80 (IntAct) [PMID 29643506].
H3C4 interacts with INO80B (IntAct) [PMID 29643506]; INTS1 (IntAct/BioGRID) [PMID 29568061]; INTS12 (BioGRID) [PMID 36089195]; IPO4 (IntAct/BioGRID) [PMID 14718166, 19410544, 19498464, 22407294, 26527279, 28514442 and 2 more]; IPO5 (IntAct/BioGRID) [PMID 29568061, 36089195]; IPO7 (BioGRID) [PMID 36089195]; IPO9 (IntAct) [PMID 24463511]; IRF1 (BioGRID) [PMID 21740303]; ITGA4 (BioGRID) [PMID 22623428]; ITIH2 (IntAct/BioGRID) [PMID 29568061]; IWS1 (BioGRID) [PMID 33961781, 36089195]; JADE1 (BioGRID) [PMID 29382722]; JADE3 (BioGRID) [PMID 36089195]; JMJD1C (IntAct/BioGRID) [PMID 29568061, 36089195]; JMJD6 (BioGRID) [PMID 29373688]; KAT14 (BioGRID) [PMID 19103755]; KAT2A (IntAct/BioGRID) [PMID 14752096, 16287840, 18838386, 19103755, 29568061]; KAT2B (BioGRID) [PMID 10545121, 10891493, 11830591, 14752096, 15005629, 15611041 and 6 more]; KAT5 (BioGRID) [PMID 20351180, 29760279]; KAT6A (BioGRID) [PMID 11742995, 27775714]; KAT7 (BioGRID) [PMID 15963510, 29382722, 36089195]; KAT8 (BioGRID) [PMID 16227571, 19766566, 36089195]; KDELR1 (BioGRID) [PMID 36089195]; KDM1A (IntAct/DIP/BioGRID) [PMID 16079794, 16140033, 16223729, 16956976, 17529991, 20228790 and 4 more]; KDM1B (IntAct/BioGRID) [PMID 23266887, 25281560, 36089195].
H3C4 interacts with KDM2A (BioGRID) [PMID 34079125, 36089195]; KDM2B (BioGRID) [PMID 17994099, 22825849, 31218831, 31531877, 36089195]; KDM3A (BioGRID) [PMID 36089195]; KDM3B (BioGRID) [PMID 36089195]; KDM4A (IntAct/BioGRID) [PMID 16415788, 16601153, 16603238, 16732292, 34269483]; KDM4B (BioGRID) [PMID 36089195]; KDM4C (BioGRID) [PMID 16732293]; KDM5A (BioGRID) [PMID 36089195]; KDM5B (IntAct/DIP) [PMID 20228790]; KDM5C (IntAct) [PMID 17320160]; KDM5D (IntAct) [PMID 17320160]; KDM6A (BioGRID) [PMID 17713478, 34269483]; KDM6B (BioGRID) [PMID 17713478]; KDM8 (BioGRID) [PMID 24981860]; KHDRBS1 (BioGRID) [PMID 26527279]; KIAA1143 (IntAct/BioGRID) [PMID 29568061, 36089195]; KIF11 (IntAct/BioGRID) [PMID 26496610]; KIF18B (IntAct/BioGRID) [PMID 25281560, 29568061, 34079125, 36089195]; KIF20A (BioGRID) [PMID 36089195]; KIF20B (BioGRID) [PMID 34079125, 36089195]; KIF22 (IntAct/BioGRID) [PMID 25281560, 34079125, 36089195]; KIF23 (IntAct/BioGRID) [PMID 25281560, 29568061, 34079125, 36089195]; KIF2C (IntAct/BioGRID) [PMID 29568061]; KIF4A (IntAct/BioGRID) [PMID 29568061, 34079125, 36089195]; KIFAP3 (BioGRID) [PMID 20081839].
H3C4 interacts with KIFC1 (IntAct/BioGRID) [PMID 25281560, 29568061, 34079125, 36089195]; KMT2A (IntAct/BioGRID) [PMID 12453419, 16878130, 20452361, 20541251, 24235145, 24680668 and 5 more]; KMT2B (IntAct/BioGRID) [PMID 23870121, 29568061, 36089195]; KMT2C (BioGRID) [PMID 23870121]; KMT5A (IntAct/BioGRID) [PMID 24981860, 36089195]; KNOP1 (IntAct/BioGRID) [PMID 29568061, 34079125, 36089195]; KPNA1 (BioGRID) [PMID 36089195]; KPNA2 (BioGRID) [PMID 36089195]; KPNA5 (IntAct/BioGRID) [PMID 22810585, 29568061]; KRI1 (IntAct/BioGRID) [PMID 29568061]; KRR1 (IntAct/BioGRID) [PMID 29568061]; KRT10 (BioGRID) [PMID 36089195]; KRT18 (BioGRID) [PMID 26527279]; L3MBTL1 (IntAct) [PMID 16415788]; L3MBTL2 (BioGRID) [PMID 24369422, 36089195]; L3MBTL3 (IntAct/BioGRID) [PMID 29568061, 33097091]; LAMP2 (IntAct) [PMID 32814053]; LANCL2 (BioGRID) [PMID 36089195]; LARP1 (IntAct/BioGRID) [PMID 29568061]; LARP7 (IntAct/BioGRID) [PMID 29568061]; LASP1 (BioGRID) [PMID 25982273]; LBR (IntAct/BioGRID) [PMID 22052904, 29568061]; LCOR (IntAct/BioGRID) [PMID 25281560]; LCORL (BioGRID) [PMID 36089195]; LEMD3 (IntAct/BioGRID) [PMID 29568061].
H3C4 interacts with LEO1 (BioGRID) [PMID 22451921]; LIG3 (IntAct/BioGRID) [PMID 25281560, 29568061, 33961781, 34079125, 36089195]; LIMA1 (BioGRID) [PMID 26527279]; LIN28A (IntAct) [PMID 34816099]; LIN54 (BioGRID) [PMID 36089195]; LMNA (BioGRID) [PMID 25948554, 26527279, 30419336]; LNPK (BioGRID) [PMID 34079125]; LRIF1 (IntAct/BioGRID) [PMID 25281560, 36089195]; LRRC41 (BioGRID) [PMID 36089195]; LRRC59 (BioGRID) [PMID 36089195]; LRRK2 (BioGRID) [PMID 20876399]; LRWD1 (IntAct/BioGRID) [PMID 29568061, 36089195]; LTV1 (IntAct/BioGRID) [PMID 29568061]; LYAR (BioGRID) [PMID 36089195]; MACROH2A1 (BIND/IntAct/BioGRID) [PMID 16107708, 16622419, 23319141, 24981860, 25417162, 28514442 and 2 more]; MACROH2A2 (IntAct/BioGRID) [PMID 25281560, 33961781, 34079125]; MAD2L1 (BioGRID) [PMID 27198228]; MAGOHB (IntAct/BioGRID) [PMID 29568061]; MAP7D1 (IntAct/BioGRID) [PMID 29568061]; MAPRE2 (IntAct/BioGRID) [PMID 29568061]; MAT2A (BioGRID) [PMID 26527279]; MBD1 (BioGRID) [PMID 15327775]; MBD2 (BioGRID) [PMID 34079125]; MBD3 (IntAct/BioGRID) [PMID 26527279, 29568061, 33961781, 36089195]; MBD4 (BioGRID) [PMID 36089195].
H3C4 interacts with MBD5 (BioGRID) [PMID 26912663]; MCM2 (IntAct/DIP/BioGRID) [PMID 25963833, 26167883, 26527279, 28514442, 33961781]; MCM3 (IntAct/DIP/BioGRID) [PMID 26167883, 26527279, 29760279]; MCM4 (IntAct/BioGRID) [PMID 21179020, 26527279, 28514442, 33961781]; MCM5 (BioGRID) [PMID 25963833, 26527279]; MCM6 (IntAct/BioGRID) [PMID 26527279, 28514442, 33961781]; MCM7 (IntAct/BioGRID) [PMID 21179020, 26527279, 28514442, 33961781]; MDC1 (IntAct/BioGRID) [PMID 29568061, 34079125, 36089195]; MEAF6 (BioGRID) [PMID 36089195]; MECOM (BioGRID) [PMID 30462309]; MECP2 (IntAct/BioGRID) [PMID 25281560, 30102379, 34079125, 36089195]; MED1 (BioGRID) [PMID 36089195]; MED14 (IntAct/BioGRID) [PMID 29568061]; MED16 (BioGRID) [PMID 19410544]; MEN1 (IntAct/BioGRID) [PMID 17050672, 25281560, 29568061]; MEPCE (IntAct/BioGRID) [PMID 29568061]; METAP2 (BioGRID) [PMID 36089195]; METTL14 (IntAct) [PMID 29507755]; MGA (IntAct/BioGRID) [PMID 26527279, 29568061, 34079125, 36089195]; MICALL2 (BioGRID) [PMID 36307841]; MIDEAS (IntAct/BioGRID) [PMID 29568061, 36089195]; MIER1 (BioGRID) [PMID 36089195]; MIER2 (BioGRID) [PMID 36089195]; MIS12 (BioGRID) [PMID 36089195]; MIS18BP1 (BioGRID) [PMID 36089195].
H3C4 interacts with MKI67 (IntAct/BioGRID) [PMID 29568061, 34079125, 36089195]; MLH1 (BioGRID) [PMID 36089195]; MLLT1 (IntAct/BioGRID) [PMID 29568061]; MLLT3 (BioGRID) [PMID 30385749]; MLLT6 (BioGRID) [PMID 36089195]; MMS22L (IntAct/BioGRID) [PMID 26527279, 28514442, 33961781]; MOGS (IntAct/BioGRID) [PMID 29568061]; MORC2 (IntAct/BioGRID) [PMID 29568061, 32112098, 36089195]; MORC3 (IntAct/BioGRID) [PMID 25281560, 34079125, 36089195]; MORF4L2 (BioGRID) [PMID 36089195]; MOV10 (IntAct/BioGRID) [PMID 29568061]; MPG (BioGRID) [PMID 36089195]; MPHOSPH8 (IntAct/BioGRID) [PMID 20871592, 25870236, 36089195]; MRE11 (BioGRID) [PMID 26527279]; MRGBP (BioGRID) [PMID 36089195]; MRPL12 (IntAct/BioGRID) [PMID 29568061]; MRPL28 (IntAct/BioGRID) [PMID 29568061]; MRPS22 (IntAct/BioGRID) [PMID 29568061]; MRPS23 (IntAct/BioGRID) [PMID 29568061]; MRPS26 (IntAct/BioGRID) [PMID 29568061]; MRPS27 (IntAct/BioGRID) [PMID 29568061]; MRPS28 (BioGRID) [PMID 26527279]; MRPS34 (IntAct/BioGRID) [PMID 29568061]; MRPS35 (IntAct/BioGRID) [PMID 29568061]; MRPS5 (IntAct/BioGRID) [PMID 29568061].
H3C4 interacts with MRPS7 (IntAct/BioGRID) [PMID 29568061]; MRPS9 (IntAct/BioGRID) [PMID 29568061]; MSH2 (IntAct/BioGRID) [PMID 29568061, 36089195]; MSH3 (IntAct/BioGRID) [PMID 29568061, 33961781, 36089195]; MSH6 (IntAct/BioGRID) [PMID 26912663, 29568061, 36089195]; MSL1 (IntAct/BioGRID) [PMID 25281560, 36089195]; MSL3 (IntAct/BioGRID) [PMID 16227571, 25281560]; MTA1 (IntAct/BioGRID) [PMID 29568061, 33961781, 34079125]; MTA2 (BioGRID) [PMID 11850410, 26527279, 33961781, 36089195]; MTA3 (IntAct/BioGRID) [PMID 29568061, 33961781, 34079125, 36089195]; MTF2 (IntAct/BioGRID) [PMID 28869966, 36089195]; MYB (BioGRID) [PMID 29954426]; MYBBP1A (IntAct/BioGRID) [PMID 29568061]; MYC (IntAct) [PMID 21179020]; MYCBP (BioGRID) [PMID 26527279]; MYH10 (IntAct/BioGRID) [PMID 29568061]; MYH14 (IntAct/BioGRID) [PMID 29568061]; MYLK2 (IntAct/BioGRID) [PMID 31980649]; MYOD1 (BioGRID) [PMID 16858404]; MYSM1 (IntAct/BioGRID) [PMID 29568061, 36089195]; NACA (IntAct/BioGRID) [PMID 29568061]; NAP1L1 (IntAct/BioGRID) [PMID 24463511, 30902546]; NASP (IntAct/DIP/BioGRID/HPRD) [PMID 14718166, 16189514, 19410544, 19498464, 20080577, 20167597 and 13 more]; NAT10 (IntAct/BioGRID) [PMID 29568061, 36089195]; NBN (BioGRID) [PMID 21187428, 26527279].